Set: PMC6547838-Table 3.xlsx-DE genes-Table S3 Differentially Expressed DE Genes Found In DM-DCs DMPK
Species: Homo sapiens
Database: Enrichr library Rummagene kinases
Study: PMC6547838
Set type: gene sets mined from supplementary tables of open-access papers
Resource: https://rummagene.com/

Genes (197):
SINHCAF, RNASE1, CCL3L3, GBP2, OAS1, THBS1, MRC1, VASH1, FCGR2B, FILIP1L, IFI27L2, NDRG2, DHRS9, LSP1, RAP1GAP, IFITM2, TTC36, C1QC, MYO1G, IFIH1, NT5C3A, PDK4, DDIT4, CCL22, IFI27L1,
BIRC3, WARS1, FPR1, IFI44L, SPRY1, SAP30, GSTT1, CCL8, NCF1B, CFH, NCF1, C1QA, TUBA1A, RGL1, MS4A6E, SEMA4A, SLC39A8, FABP5, NCF1C, C1QTNF1, SLAMF1, ISG20, ENPP4, FOXO3, CCL26,
AP2A2, MMP12, MT1X, CCL23, IFITM3, ESPNL, TSC22D3, ALOX15B, ISG15, ADAMDEC1, LY6E, F13A1, HSD11B1, EGR2, EVL, MS4A4A, TUBB2B, TREM2, MERTK, SH3PXD2B, NUP62, TNFAIP6, CFB, MARCKSL1, MS4A4E,
PALLD, PHLDA1, IRS2, CCR7, CCL3, DHRS11, RGS1, OASL, OLFML2B, FCGR2C, BTG1, XAF1, TFPI, C1QB, IDO1, TMEM91, IL1B, SLC1A3, GPR183, FCER1A, IFIT1B, GBP1, LAD1, NIBAN1, S100A8,
LYSMD2, EPSTI1, SLCO2B1, HLA-DOA, TNFAIP3, GPT, GIMAP7, FABP5P3, IFIT1, CD24, IFITM1, MS4A7, MCOLN2, ECM1, CCL2, CXCL10, IL7R, ACOT7, RSAD2, FAH, CLDN1, CD80, IRAK3, IFI27, EPB41L3,
SPP1, GLDN, CD52, PIK3IP1, EIF2AK2, MX2, ALOX15, ZNF366, CYP27B1, GBP3, STAB1, CD163, CCL18, LAMP3, SLC16A10, NRGN, STAT3, SOCS2, MT2A, CDR2L, CD14, CD38, IFI44, AIF1, STAT1,
ADORA3, PMP22, CEBPD, CCL3L1, TACSTD2, KIAA1671, ATP1B1, FSCN1, MFGE8, KLF9, RILPL2, CD83, ZBTB16, PLTP, SLC27A3, MMP19, CCL5, IFIT2, MX1, CXCL6, CTSC, CXCR4, MAFB, IFIT3, TCN2,
CRISPLD2, S100A9, CXCL5, NEURL3, SCIMP, MS4A6A, CCL15, BASP1, MTMR11, SOD2, SELENOP, CRIP1, FCGR2A, TPST1, LGMN, IRF7, CCL19, CHST13, ETS2, TBXAS1, TNFSF10, CEBPA
